Disease: neuronal ceroid lipofuscinosis 3
Species: Homo sapiens
Database: Rat Genome Database disease ontology annotations
Description: A neuronal ceroid lipofuscinosis that is characterized by juvenile-onset of progressive dementia, seizures, and progressive visual failure and an ultrastructural pattern of lipopigment with a 'fingerprint' profile and has material basis in homozygous or compound heterozygous mutation in the CLN3 gene on chromosome 16p11.
Identifier: DOID:0110731
Synonyms: Batten disease; Batten Spielmeyer Vogt disease; CLN3; CLN3-RELATED DISORDER; CLN3-related neuronal ceroid lipofuscinoses; CLN3-related neuronal ceroid lipofuscinosis
Parent terms: is a autosomal recessive disease; is a neuronal ceroid lipofuscinosis
Evidence codes: IAGP association of genotype and phenotype; ISS sequence or structural similarity

Genes annotated directly (4):
- CLN3 (CLN3 lysosomal/endosomal transmembrane protein, battenin): IAGP from ClinVar; IAGP from OMIM; IAGP from ClinVar PMID:10749980; 23 more
- PPT1 (palmitoyl-protein thioesterase 1): ISS from MouseDO
- CLCN3 (Cl-/H+ antiporter 3): ISS from MouseDO
- CLCN6 (Cl-/H+ antiporter 6): ISS from MouseDO
